C6orf89 (Homo sapiens): relations recorded in curated interaction databases

C6orf89 interacts with CHRNB2 (BioGRID) [PMID 33961781]; FBXO6 (BioGRID) [PMID 22268729]; HTR3A (IntAct/BioGRID) [PMID 28514442]; PTRHD1 (IntAct/BioGRID) [PMID 26186194, 28514442, 33961781]; RIGI (BioGRID) [PMID 32513696]; RNF4 (BioGRID) [PMID 29180619]; TRARG1 (BioGRID) [PMID 32296183]; YTHDC1 (BioGRID) [PMID 34048709].